Organism: Mus musculus
Source: Enrichr library TargetScan microRNA 2017
Set type: predicted targets of a microRNA
Resource: http://www.targetscan.org/

Genes (1709):
Gdap2, Slc60a1, Nploc4, Tmem119, Mob3c, Zfp385b, C17ORF102, Tmem255a, Fhdc1, Ptpn9, Bicd2, Sestd1, Ctxn1, Reep4, Morc3, Zfp503, Uqcrb, Kif5c, Zfp664, ZNF831, Sowahb, Pnma3, Wt1, Chst3, Col4a4,
Itga2, CHST6, Nudt21, C21ORF91, Hipk2, Pik3ap1, Dnajc5, Pde1b, Igsf9, Usp37, Pcdhgb1, Cant1, Hvcn1, Csnk2a1, KIAA1147, Upk2, Sstr2, Phactr1, Satb1, Rbm12b1, Aebp2, Nt5e, Sptlc2, Slc25a15, Smcp,
Ereg, Mrps27, Mroh9, Lnx1, Sncg, Ribc1, Akr1b1, Col19a1, Ncaph2, Zfp516, ZNF80, Nfia, Map2, Rft1, Suco, Alx3, Arhgap20, Hephl1, Ccdc40, Mrpl53, Tent5d, Son, Zfp740, Per3, Evi5l,
Arsb, Fmn1, Adam12, C15ORF54, Mapk4, Ablim1, Rin1, Stam2, Mark1, Cpeb4, Lrrc8c, Slc12a3, Ca7, Mageb2, Tmem179, Slamf8, Ash1l, Nr2c2, Stmnd1, Lhx1, Wnt7b, Mtus2, Ccdc15, Rap1gap2, Mbnl3,
Fam199x, Bdkrb2, Rhoa, Eda2r, C22ORF46, Parp8, Sorcs1, Rbbp4, Fndc3b, Csnk1g1, Wdr20, Ralgapa2, Atp10b, Fam107b, Slc35b4, Sppl3, Crls1, Hat1, Foxk1, Arl4a, Unc45b, Glrx, Abca13, Tmx1, Gtf2f2,
Ube3c, Frem2, Hmbs, Pef1, Lrp8, Cpa6, Epb41, C15ORF62, Ssh1, Slco4c1, Prl, C16ORF52, Rab8a, Ppm1e, Sox12, Vwa5a, Ppargc1b, Syn1, Wipf3, Polr3a, Nmnat2, Igf2bp1, Nedd4l, Nsun7, Ubfd1,
Smc1a, Zfp367, Prm1, Dixdc1, Dnaja2, Mbd5, Nit1, Sh3tc2, Hdac9, Treml4, Tril, Dlg2, Lgals8, Slc24a2, Abitram, Ccdc102a, Selp, Grid1, Dpy19l4, Sftpa1, Stat5b, Ogfod2, Ift140, Tdrkh, Gm13377,
SMIM21, Dmtf1, Ptprt, Rangap1, Slc26a7, Emp1, Tmem164, Scn2b, Dnajc19, Dsg3, Tmem200a, Rtkn2, Npdc1, Bend4, Trdn, Eif2s1, TPD52L3, Klhl29, Sox1, Pcdhga10, Foxc1, Fgd4, Lgalsl, Itpr3, Napa,
Nap1l1, Kif11, Lpp, Emx2, Traf5, Maff, Camk1g, Cntnap2, Dram2, Nrsn2, Rd3, Vps13d, Sox6, C6ORF201, Gna13, Setd7, Kcnj10, Scai, Psapl1, Ero1b, Rfwd3, Irf5, Fmod, C3ORF58, Sec14l1,
Rab5a, Slc7a1, Camsap2, Wnt5a, Dnaja4, Rom1, Rchy1, Socs6, Fmnl3, Pcdhga8, Cluh, ZNF384, Cdkal1, Aff2, Cux1, Stk16, Prcc, Plcz1, Atg13, Cep350, Cnga2, Mtdh, Fkbp14, Gpd1, Smad2,
KIAA0408, Eya1, Fyb1, Epm2aip1, Sp7, G6pc2, Ehf, Acsl4, Il6ra, Rrp1b, C14ORF119, Myzap, Gdpd4, Ggt5, Acaca, Jmy, Npas4, Cacnb4, Tbck, Pappa2, Ankrd34b, Mapk14, Rev1, Tfap2b, Tspyl5,
Cables1, Prkca, Ampd2, Atrx, Plagl2, Edn1, Hspa8, Jun, Stkld1, Fastkd2, Ccn4, Greb1, Trp53inp1, Arhgef7, Mtmr3, Rnpepl1, Dph3, Zfx, Eid1, Ptgs1, Erbb3, Hp1bp3, Zbtb10, Ralgps2, Reg4,
Gcnt4, Lrrfip2, She, Smim12, Pggt1b, Fam124b, Dok6, Scml2, Map3k13, Thsd7b, Umodl1, Ralgapb, Zfp385a, Col5a2, Bid, Megf9, Cdh23, Prom2, Spock1, Ptpn21, Ldlrad3, Riox2, Dmac1, Rab3gap2, Bmp2,
Ensa, Itga5, Ctso, Foxj2, Ccdc3, Aqp3, Parm1, Carm1, Col18a1, Hoxb3, Qsox1, C19ORF54, Mafg, Slc6a17, Bhmt, Ankrd33b, Zwilch, Adamts5, Bnc2, Grhl2, Zbtb33, Lrrc32, Nf2, Ccser2, Marf1,
Stim1, Arl5a, Fam124a, Ldb3, Rnf222, Lrrc3, Zbtb34, Dnal1, Asap3, Hoxb13, ZNF398, Tuft1, Dtx4, Ddx41, Pcdhgb2, Trim33, Rab11fip3, Tbce, Actn4, Dkk2, Lgsn, Axl, Cngb3, Prkaa2, ZNF324B,
Nudcd3, Agr3, Osgin2, Etf1, Ahr, Lrrtm3, Hemk1, Otulin, Lyst, Kremen1, Gpr85, Npr3, Wasf3, Celf2, Pag1, Pappa, Rps6kl1, Kif14, Ank, Smoc1, Gid4, Xk, Strn, Dvl2, Msantd4, Unc80,
Slc7a14, ZNF324, Ppp1r3b, Tet2, Nek4, Tcaf1, Pcdhgb4, Cnot4, Sytl5, Scml4, Sulf1, Stn1, Arhgap1, Sh2d4b, Klf7, Zc2hc1a, Inpp5f, Ing5, Eif1ax, Prdm16, C3ORF67, Tmem33, C20ORF194, Reck, Purb,
Impact, Lpcat2, Taf4b, Inka2, Edn3, Snph, Hrh4, Slc25a24, Hoxa7, Obsl1, Kif3b, St8sia3, Ltn1, Calcr, Cep135, Prickle2, KLLN, Cripto, Dedd, Flvcr1, Cbs, Mobp, KIAA1324, Ank3, Cldn12,
Htra3, Kcnk2, Acsl6, Pea15a, Pcdhgc4, Slc30a10, Dusp3, Trappc8, C10ORF99, Tal1, Mkln1, Lgi2, Chl1, Runx1, Mdm4, Akap13, Ntrk3, Acss1, Slc22a23, Tinf2, Sec63, Usp43, Washc4, C3ORF38, Tacc1,
Pcdhgb7, Dcun1d2, Ror2, Ror1, Ipo9, Tgoln2, Tmem97, Akap6, Kcmf1, Ppp3ca, Cald1, CAPN14, Usp46, Srd5a2, Afap1l1, Ccdc25, Prpf38a, Ovol1, Robo4, Plxna1, Arhgap31, Gabrg1, Dync1li2, Pcdhga1, Eef1a2, Rnf187,
Fzd5, Alg3, St6galnac2, Pcdhgc5, Cdk13, Spryd4, Mast4, Golt1a, Tgfb2, Rtn4rl1, Nkain1, Crispld2, Prdm13, Ece1, Itga3, Nherf1, Phactr2, Mtcl3, Cdc40, Letm1, Map3k2, Pde8a, Atxn7l3b, Vgll4, Tram2,
Dst, Traip, Niban1, Psip1, Ppp1r2, Yaf2, Snx17, Ears2, C1ORF21, Tmem150c, Casz1, Bbox1, Spty2d1, Skida1, Vax1, Rsrc2, Bok, Krtdap, Fhl5, LINC00598, Cd44, Slc4a4, Grin2d, Mbp, Klf13,
Igf2bp3, Trpa1, Cacna1e, Hmcn1, Tlcd4, Tgif2, Mbd2, Kif3a, Npy2r, Lsamp, Uck2, Poli, Yipf6, Kcnd1, Awat2, SERPINA1, Kcnj3, Baz1b, Traf3, Erbb4, Jcad, Ntrk2, Zbtb24, Helz, Ptprb,
Rs1, Mrps5, Ssna1, Wrn, Irag1, Gns, Micall1, Cttnbp2nl, Srgap1, Sin3a, Tssc4, Lss, Cd59a, Rad51d, Rap2b, Plekhb1, Cux2, Myl1, Fgb, Tmem123, Hap1, Sbf1, Slc1a2, Pcdhga3, Crebzf,
Tsc1, Rab2a, Cntn2, Tab1, St6galnac3, Sf3a1, Speg, Tnk1, ARL17A, Ppp1r12b, Usp2, Ddhd1, KRTAP10-1, Slc6a2, Gldn, Nav2, Mcoln3, Ttyh3, Mbtd1, Tmem242, Caskin1, Arhgef9, ZNF189, Sbno1, Kctd15,
N4bp2l1, Ccpg1, Dmxl1, Gga1, Sync, Zfp467, Htt, Ppm1h, Ca2, Fsd1l, Fam219a, Srsf3, Aak1, Kdm7a, Tab3, Khk, Orc4, Mrc1, Sdc4, Zfp410, Pak4, Mysm1, Rufy4, Rbm12, Tex261,
PRR23C, Pcdhga4, Slc7a11, Rpp25, Nck2, Zfp142, Dnajc10, Tbc1d22a, Cdv3, Srrm4, Sytl4, Cemip2, Cd274, KIAA1257, Grk3, Eif4ebp2, Mras, Ythdc1, Hunk, Pkhd1, Sprr2d, Map9, Hoxc11, Atxn3, Plekhh1,
Ppme1, PCDHGB3, Ptgds, Pax6, Cdsn, Arrdc2, Spag6, Bbs10, Kalrn, Zdhhc15, Srgap3, Ndst3, D130043K22Rik, Uts2b, Jam3, Septin2, Golm2, Ap3m2, Vstm2l, Kdm5a, Yes1, Smim15, Cramp1, Hnf4a, Dscam,
Brd3, Apold1, Gtpbp8, Dcaf7, Fzd7, Rlim, Spsb1, Cmklr1, Cps1, Rhpn1, Ccdc93, Cry2, Ranbp10, Lhfpl1, Tpr, En2, Esyt2, Smad3, Cln6, Abr, Rtf1, Myo1b, Ldlrad4, Cdc50a, Tubgcp3,
Ipcef1, Kif3c, Tshr, Cep164, Vapa, Sumo3, Pdk1, Pdk3, Ptger3, Hipk3, Eno1, Rbm44, Pcsk6, Col4a6, Xpr1, Acp3, Hs3st2, Lman1l, Armc1, ZNF395, Otud4, Tmem181a, Tead1, Zkscan8, Adarb2,
Rbm8a, Kcnq3, Unc5c, Tmprss13, Cdc73, Clec4e, Gmfb, Onecut2, Luzp2, Arb2a, Rapgef5, Pigu, Hes2, Arhgap32, Arfgap1, Ppargc1a, Wars2, Bcl2l14, Kcnk10, Fbxl7, C2ORF54, Zfp276, Rassf3, Ankrd50, Afap1,
ZNF169, Txndc17, Tead4, Bphl, Btg1, Cd80, Fut9, Shisa9, Tnpo3, Bmp8b, Glyat, Itgb1, Pygo2, St8sia1, Il17rd, Itgb8, Zfp618, Luc7l3, Fam107a, Pard3b, P2rx2, Pus7l, Dpysl3, Sfrp1, Arrb1,
Wwp2, Jade2, Fam50a, Fbxo28, Ctnna1, Nus1, Srd5a3, P2rx7, Atp6v1g3, Ap3s2, Rrp15, Atrn, Acly, Cntn5, Neo1, Dcaf12l2, Chml, Apba1, Nrxn3, Unc119b, Zbtb32, Kcnip3, Eef2kmt, Mff, Sap18,
Zscan22, Rgs20, Med14, Begain, Unc5d, KRTAP10-8, Krt40, Clic6, Rgmb, Dipk1a, Synrg, Recql, Ttyh2, Ctbp2, Hdhd5, Gk, Slc9a2, TP63, Wdr26, Morn4, Myt1, Snai2, Pheta2, Chrnb4, Rhobtb1,
Tgm4, Tnfsf11, Cipc, Tada3, Cd79a, C20ORF203, Mrtfb, Dazl, ZFY, C15ORF38-AP3S2, ADSS, Gpr107, Bhlhe41, Frmd5, Pacsin1, Eeig2, Slc31a1, Fzd3, Brwd1, Mest, Chic1, Arhgap6, Cxcr2, Cd1d1, Lama4,
Trarg1, Naa50, Ell2, Ubxn4, Col10a1, Cacna1c, Mprip, Tbkbp1, Unkl, Cybrd1, Syngr3, Dcaf6, Ubiad1, Slc30a7, Chtf8, Sema3e, Ppp1r17, Tomm34, Spata2, Gabrg2, Arx, Cep44, Gabra5, Hacd1, Atxn1,
Vps36, Il10rb, Lypd1, Chd7, Prph2, Ywhaq, Ak4, Siral2, Pik3ca, Zfp598, Gja3, Chmp1a, Ccdc6, Lrrc49, Numb, Hsph1, Pcdhga2, Dcp2, Ark2c, Nr5a1, Lrrc55, Tmem170b, Snx30, Gprin3, POC1B-GALNT4,
C2cd4a, Tenm1, Pakap, Ambra1, Recql5, Gpr153, Nfe2l1, ATP5J2-PTCD1, Clec9a, Ret, Nxpe3, Kcnj12, Mtch2, Ptpn11, Rgma, Evi5, Tubd1, Igf2, Lancl3, PLAC4, Jade1, Zmat3, Armc5, Gnat1, Vamp1,
Parva, G2e3, Kbtbd6, Fam3c, Slc25a36, Camsap1, Pcdhga6, Postn, Lman1, Htr4, Pde7a, Crhbp, Mxra7, Tada1, Hhla1, Nat1, Trpv6, Rp9, Dpp10, Sfxn5, Scamp1, Vegfd, Rcc2, Cnnm1, Tnfaip8,
Ppp2r5e, Pde7b, Pcdhgb5, Galnt13, Hsf5, Stxbp5, Ergic1, Prkar2a, C16ORF86, Diras2, Lrrtm2, Abcb11, DAZ4, Tent5a, Tmem245, Hpcal4, Socs2, Znrf3, Zdhhc21, Runx1t1, Fchsd1, Naa25, Papola, Oxnad1, Mxd1,
Zscan29, Serpinh1, Copz1, Cpne3, Lax1, Tsr2, Cnr1, Ufm1, Tbc1d14, Slc2a6, Crebrf, Rab7, Ctdsp2, Lrrc40, Timp3, Trpv1, Vat1, Nfat5, Sox13, Wls, Vps53, Gale, KIAA0040, Myocd, Fbln1,
Kctd20, Fktn, Nectin4, Hnf1b, Cdh5, Slc22a3, Zfp12, Nr3c1, Ncmap, Scn3a, Pcsk5, Rbm33, Gpkow, Fst, Ninj1, Paip2b, Elmo1, Rab22a, Casp9, Arl3, Fam20b, G3bp2, Ercc6l2, Uqcc3, DAZ1,
Nalf2, Cc2d2a, Ipmk, Larp6, Sorbs1, Agap1, ZNF135, Klhl5, Minar1, Tm9sf2, Zfp1, Morn2, Lrrc75a, Cyld, Trak1, Prr13, Krtap10-4, Ube4a, Pxmp4, Elovl4, Sez6l, Gnai2, Gmnc, Rab11fip4, Mob4,
Socs5, Rbm15b, Ankrd29, Impa1, Mbnl2, Tmprss11b, C1ORF226, Kcnc4, Pcdhb4, Ticam2, Gpsm1, Abcg1, Pgm3, Pxn, Dsg1a, Adgrf1, Tfdp2, Arl13b, Nlrx1, Snx18, Gpat3, Bend7, Sp6, Akap7, Nin,
Atp2b2, Trappc10, Stambp, Ptprj, Adprhl1, Gng4, Ckm, Syt14, Slc30a8, Cabp5, Lhcgr, Gadl1, Esrp2, Pik3r1, Far2, Rbm14, Or4c11, Fbxw11, Pigz, C21ORF62, Rffl, Bhlhe22, Slc22a15, Foxn3, Slc13a3,
Kncn, Zfp629, Onecut1, Cers5, Efhc1, Padi3, Fam3b, Psmd8, Chd9, Ido2, Rimkla, Foxo1, Klk10, Phf24, Rad50, Rnd2, Tomm20, Map3k8, Garin3, Rapgef4, Atp2a3, Zfp365, Slc25a53, Adamtsl3, Slc34a2,
Bzw1, Bace1, Ralyl, Shb, Cdcp1, Ube2o, Spef2, Nr1d2, Fam3a, Rab3il1, Prok1, KRTAP10-5, Zbtb9, F9, Hecw1, Igf1, Snap91, Hlf, Chsy1, Ccnd2, Slc49a4, Synpo2, Tfcp2l1, Hoxb9, Rab3b,
Krt76, Armc10, Tbrg1, Peak1, Best3, Grem2, Denr, Rgs6, Iqsec2, Ptprn2, Alg9, Exph5, C1ORF56, Cdh11, Bcap29, Pgm2l1, Nipa1, Wbp11, Clmp, Fam81a, Vcpip1, Sec62, Ncf2, Marchf7, Noazfp,
Rnf169, Plaat3, B3gnt7, Ceacam16, Nkd1, Rab13, Ptp4a3, Steap3, Elfn2, Sh3bp2, Cycs, Gria1, Prpf40a, Bltp3b, Stk35, Trim58, Fcho2, Ifit2, Ppp4r3b, Kdm5b, Masp1, Tial1, Pomt2, Smpd4, Ikzf1,
Rims3, Arhgap24, Rpl22, Kars1, Zmym2, Grm1, Rai14, Csnk1g2, Pml, Dnajc6, Spred1, Commd1, Zcchc8, Pcdh19, UTP14C, Lzts1, Kif1c, Nisch, Depdc1b, Kcnt2, Zfp64, Kbtbd7, Nkx3-1, Flrt2, Fam204a,
Caml, Fam241a, Pcdhga9, Rnf40, Oprd1, Ms4a15, Has3, Ece2, Sfxn2, Galnt16, Ankrd52, Epha7, Aif1l, Rbbp5, Prrc2b, Git2, Bach1, Trpt1, Csnk1g3, Kif6, Klhdc10, Foxp2, C9ORF47, Kdm4a, Palmd,
Lingo4, Map4k5, Lamtor4, Mid2, Tmem62, Odf4, Zcchc4, Icmt, Mcoln2, Dsp, Clip2, LILRA3, Ago3, Spata2l, Zfp704, Ubash3b, Rhou, Ms4a7, Tmem135, Phf21a, Nsd3, Slc7a6, Trim37, Cbfa2t3, Nfatc4,
Mef2d, Lbr, Pafah1b2, Hmg20a, Zdhhc3, Gpx2, Klf8, Khnyn, Lhfpl3, CXORF40A, Elk4, Ush2a, Angptl4, Bcl2, Nxph2, Nmnat1, Mrps35, Rspo1, Crtc1, ZNF248, TMEM257, Rag1, Hsd11b2, Derl2, Cript,
Vangl1, Arrdc4, Elovl7, Nlrc5, Tdrd6, Scn1a, Slc12a5, Tapt1, Uaca, Sall3, Shank2, LIMS3, Syncrip, Lhfpl2, Xylt1, Dnm1l, Tmem260, Pcgf5, Akap8l, Irak3, Ctsz, Mecp2, Cmss1, Aadacl3, Hoxa1,
Cep55, Ncoa7, Rprd1a, Caln1, Vdr, Tmprss5, Cep43, Ssh2, Gpat4, Mtmr10, DAZ3, Ermp1, Klhl26, Extl3, C1qc, Agpat1, Mtfr1l, Akt1, Fat3, Entpd1, Med22, Ptcd1, Slc10a4, Il11ra1, Ube2h,
Ttll6, Mavs, Prkcb, Zbtb40, Ephb2, Kat7, Neto1, Limch1, Stum, Ip6k1, Flt1, Lifr, Rnf43, Rbak, Flg2, Map1b, Hapln4, Usp6nl, Msx2, Get1, Gucy2f, Abhd6, Pi4kb, Rc3h1, Ttc39c,
Faxc, Slc35f1, Cmpk1, Gipc3, Egfr, Zfp319, Ralbp1, Commd5, Ednra, E2f6, Efna5, Isx, Nav1, Morf4l2, Atoh8, Ndor1, Epn2, Stx6, C15ORF52, Snx27, Vav2, Dhdds, Galnt4, Ccdc89, DAZ2,
Igsf8, Ppil4, Ppm1a, Taok2, Hnrnpa0, Esrrb, Maoa, Hapln1, Ubn2, Emcn, Ubxn7, Rbms1, Antxr1, Nexmif, Efnb2, Raph1, Aatk, Epha3, Nfe2l3, F8, Epb41l5, Celf5, Chst11, Pcdhgc3, Elmod2,
Nrl, Rufy2, Ralgps1, Zfp652, Tpm4, Papolb, Scrt2, Bclaf1, Brwd3, Slc38a2, Klf12, Rbsn, Cndp2, Nup50, Tbx18, Tmem178, Pros1, Gabrb2, Cd34, Mindy2, Zfp182, Trem2, Tra2b, Nrep, C1ORF116,
STAG3L4, Asph, Nebl, Setbp1, Loxl2, Alg13, Mcm9, Uvrag, Rfx7, C5ORF64, Scn5a, Mfap1a, Nmt2, Pcdhga12, Hccs, Fgfr1op2, Seh1l, Ldah, Zfp90, Fstl4, Fgf12, Abhd15, Susd4, Mcc, Kdelr3,
Rnft2, Ccdc126, Hspa5, Adamdec1, Rcl1, Zdhhc2, Scyl2, C16ORF72, Gpt2, Kdm4c, Serpina7, Lpin1, Zic4, Rgs1, Anks1b, Rbfox3, Smcr8, Cox10, Dab2, Foxo3, C11ORF87, Pcdh17, Gucd1, Tmcc3, Lypd3,
Megf11, Zswim6, Gpcpd1, Mief1, Dlg1, C12ORF49, Fam168b, R3hdm1, Dcc, Clrn1, Lmod1, Thsd4, Fermt1, Srcin1, C2ORF68, Cnot7, Agfg1, Irx6, Klk4, Rprd1b, Aoc3, P4ha2, Usp47, Hsd17b12, Dock5,
Hbegf, KRTAP10-12, Cyp4v3, Metap2, Mecom, Bcl2l1, Paqr9, Thbs2, Arnt2, Tfe3, Lamp2, Gys2, Desi2, Ric3, Atf3, Wwtr1, Usp9x, Rgs3, Dbt, Maml1, Zmpste24, Ccdc32, Socs4, Pcdhga5, Lrp4,
Abcc1, Dach1, Kcng1, Map4, Ppp1r9a, Slc2a1, Ddx6, Gprc5b, Upf3b, Pls3, Hps3, Zer1, Olah, Six3, Usp13, Hacd3, C1ORF115, Stx17, C12ORF43, Ints6, Fam53b, Large1, Fam120c, Lrrc46, Airim,
Ttc5, Wbp1l, Rnf182, Hlcs, Vstm2b, Pgrmc1, Atp5if1, Dlgap4, Nsd1, Rhbdd1, Stk32b, C6ORF120, Gspt1, Arhgap5, LAMB4, Pcdhgb6, St13, C17ORF107, Pcdhga11, Hnrnpa3, Smyd3, Acap3, Kit, Pcyt1b, Wdr43,
Rnf41, Appl1, Sgcd, Celf6, Foxg1, Parn, Tmem200b, Sort1, Syn2, Oxtr, Tmem154, Cdk5r2, Sap30l, Clcn4, Rassf2, Igf1r, Klf3, Pcdhga7, Arap2, Sike1, Elp5, Il24, Lrp6, Crnkl1, LIMS4,
Nanp, Tafa5, Tmem41b, Rpl28, Ppp1r12a, Rims4, Fam167a, Cldn16, Aff3, Dnai4, Supt16, Clec4f, Rap1b, Ankib1, Olfml1, Pgap1, Clint1, Tox4, Ago1, Zfp654, Card10, Rdh10, Asxl1, Cd300lg, Cnst,
Nxph3, Slc2a12, Lep, Dnajc27, Cst9, Slc1a3, Cdhr1, Iqch, Cacng8, Stmn3, Adcy7, TMED7-TICAM2, Yod1, Wscd1, Zfp36l2, Zscan30, Klhl7, Rcor1, Asap1, Nefh, Hectd2, Zkscan3, Mef2a, Scarb2, Anxa5,
Nek9, LILRA1, St3gal1, Colgalt2, Lypla1, Gap43, Sc5d

Gene list: mmu-miR-378b
